Gene list: MP_ABNORMAL_FLUID_REGULATION
Species: Mus musculus
Database: MSigDB 2026.2.Mm, Mammalian Phenotype Ontology
Description: any anomaly in the control of intracellular and/or extracellular fluid
Exact source: MP:0001784

Members (854):
2700049A03Rik, 4933427D14Rik, 4933434E20Rik, Abca12, Abca5, Abhd5, Abi1, Acan, Ace2, Acer1, Actg1, Actn4, Acvr1, Acvrl1, Adam17, Adam19, Adamts3, Adamts6, Adcy6, Adcy9, Adgrg2, Adgrg6, Adipoq, Adm, Adtrp,
Aff4, Ago2, Ahr, Aip, Akap13, Akr1b1, Alg10, Alox12, Alox12b, Aloxe3, Anapc15, Angpt2, Angptl4, Ankrd17, Apela, Aplnr, Aprt, Aqp1, Aqp2, Aqp4, Aqp5, Aqp8, Arf6, Arhgap31, Arid1a,
Arid1b, Arid2, Arpc1a, Arpin, Arx, Asah1, Atcay, Ate1, Atg16l1, Atmin, Atp11a, Atp13a1, Atp1b1, Atp2a2, Atp6v0a4, Atp7b, Aurkb, Avp, B4galt1, B9d2, Bag3, Bag6, Baiap2, Bbs1, Bbs2,
Bbs4, Bcl11b, Bcr, Bhlha15, Bicc1, Bicra, Birc6, Bloc1s2, Bloc1s6, Bmal1, Bmi1, Bmp10, Bpnt1, Braf, Brap, Brd2, Bsnd, Btaf1, C2cd3, Cacna1s, Cacna2d2, Calcrl, Cand1, Card14, Casp14,
Casp8, Casq2, Casr, Casz1, Cav1, Cbfb, Ccbe1, Ccdc186, Ccm2, Cd14, Cd151, Cd2ap, Cd44, Cd47, Cd63, Cdh2, Cdh5, Cdk13, Cdk4, Cdkn1c, Cdkn2c, Cdnf, Cep135, Cep164, Cep20,
Cep83, Cep97, Cers3, Cfap53, Cfl1, Cflar, Cftr, Champ1, Chd2, Chd7, Chrd, Chrm3, Chrm5, Chrnb1, Chrng, Chtop, Chuk, Cilk1, Cir1, Cited2, Cldn1, Cldn2, Cldn7, Clec1b, Clint1,
Clu, Cluap1, Cnnm2, Cnot9, Cnr1, Col27a1, Col2a1, Col4a2, Col6a5, Commd9, Cop1, Copa, Coro1c, Cplane1, Cpt2, Creb3l2, Crim1, Crk, Csnk2a1, Ctbp2, Ctrb1, Ctsa, Cxadr, Cxcr4, Cyfip2,
Cyp11a1, Cyp26b1, Cyp27b1, Cyp4f39, Cyp51, Cyrib, D930028M14Rik, Daam1, Dad1, Dbnl, Ddx3x, Degs1, Det1, Dgat2, Dhcr7, Dhrs3, Diaph1, Dis3, Disp1, Dlg5, Dll4, Dlx3, Dnaaf2, Dnah11, Dnal1,
Dnm1l, Dnmt3b, Dnmt3l, Dock1, Dpf2, Dph1, Dpp4, Dsc1, Dsg2, Dsg4, Dusp1, Dync2i1, Dync2li1, Dynll1, Dzip1l, E2f1, E2f3, E2f4, E2f5, Ece1, Eef1d, Efnb1, Efnb2, Egfl7, Egfr,
Ehbp1l1, Eif4b, Eif4enif1, Elavl1, Elk3, Elovl1, Elovl3, Elovl4, Elp1, Emb, Eng, Enpp1, Enpp2, Ep300, Epb42, Epcam, Epha3, Ephb4, Epo, Epor, Erf, Erg, Esr2, Esrp1, Ewsr1,
Exoc3l4, Eya4, F2, F2r, Fabp5, Faf2, Fah, Fan1, Fas, Fasl, Fbn1, Fbn2, Fbxl5, Fbxo11, Fbxo42, Fbxw7, Fcgr2b, Fermt1, Fermt3, Fes, Fgb, Fgd1, Fgf10, Fgf15, Fgf8,
Fgfr1op2, Fgfr2, Fhod3, Fkbp1a, Fkbp8, Fkrp, Flg, Flna, Flnb, Flrt2, Flt4, Flvcr1, Foxc1, Foxc2, Foxf2, Foxh1, Foxm1, Foxn1, Foxo1, Foxp1, Foxp3, Fuz, Fzd4, Gab1, Gabbr1,
Gad1, Galc, Galt, Gata4, Gba1, Gbe1, Gfi1b, Gfus, Ggnbp2, Gja1, Gjb2, Gjb3, Gjc1, Gli2, Gli3, Glis3, Glmn, Glrb, Glrx3, Gm5544, Gnas, Gnasas1, Gne, Gorab, Grb2,
Grhl3, Grk2, Grk5, Gxylt1, Gys1, H13, Hacd1, Hacd2, Hand1, Hand2, Hand2os1, Hap1, Has2, Hcst, Hdac7, Heg1, Hepacam, Hey2, Hhat, Hhex, Hif1a, Hira, Hlx, Hmgxb3, Hmox1,
Hopx, Hoxa13, Hoxb4, Hpgds, Hras, Hsd11b1, Hsd17b7, Hspg2, Htr2c, Id3, Ids, Ifng, Ift140, Ift172, Ift46, Ift52, Ift57, Ift88, Igf1r, Igf2bp1, Igf2r, Ighmbp2, Il17ra, Il2, Il2ra,
Il6st, Inpp5a, Inpp5d, Inpp5e, Ins2, Ints15, Intu, Invs, Ipo9, Isl1, Itga3, Itga9, Itgav, Itgb1, Itgb4, Itgb8, Ivns1abp, Jarid2, Jmjd6, Jun, Jup, Kat6a, Kcne1, Kcnh2, Kcnj1,
Kcnj10, Kcnj2, Kctd3, Kctd5, Kdf1, Kdm6a, Kif3a, Kif7, Kifbp, Kl, Klf4, Kmt2a, Kmt2b, Kprp, Kras, Krt1, Krt16, Krt2, L3mbtl3, Laptm4b, Lats2, Lhx2, Lmna, Loricrin, Lpar4,
Lrrc7, Lrrc8a, Ltb4r1, Ltb4r2, Ltbp4, Lztr1, Maf, Man2c1, Map1b, Map3k20, Map3k4, Map3k7, Mapk6, Mapk7, Mb, Mbd6, Mdfic, Mecom, Med1, Med13l, Med31, Megf8, Memo1, Mex3a, Mgrn1,
Mia3, Mib1, Mir1a-2, Mks1, Mlc1, Mllt10, Mmachc, Mme, Mmp9, Mmut, Morc2a, Morf4l1, Mrtfa, Mrtfb, Msi1, mt-Co1, Muc5b, Mus81, Myb, Mybphl, Mycn, Myh10, Myh8, Myl7, Mymx,
Myo18b, Myo9a, Myocd, Myog, Naa50, Nabp2, Naca, Nat8f5, Ncoa6, Ncor1, Ncor2, Nek8, Neu1, Neurod1, Neurog3, Nf1, Nfat5, Nfatc1, Nfatc3, Nfkbiz, Ngf, Ngfr, Nin, Nipal4, Nkx2-5,
Nkx3-1, Nlrp6, Nmnat2, Nodal, Nog, Nos1, Nos3, Nosip, Notch2, Npat, Nphs1, Npr1, Npr3, Nprl3, Nr3c2, Nr4a2, Nr5a2, Nras, Nsa2, Nsdhl, Nsmaf, Nsun2, Nt5e, Ntf3, Numb,
Nup133, Opa1, Opa3, Oprk1, Osr1, Ovol1, Pabir1, Pak1ip1, Pam, Pard3, Parva, Pbx1, Pcbp2, Pcca, Pccb, Pcnt, Pdgfb, Pdgfc, Pdgfra, Pdgfrb, Pdlim3, Pdpn, Pdx1, Pdzk1, Pecam1,
Pfdn5, Pgap2, Phgdh, Pibf1, Pierce1, Piezo1, Pign, Pigq, Pik3ca, Pik3r1, Pip5k1c, Pja2, Pkd1, Pkd1l1, Pkd2, Pkdcc, Pkn2, Pknox1, Pkp1, Pkp2, Pla2g3, Plat, Plcg2, Plec, Plvap,
Pnn, Pnpla1, Pnpla2, Podxl, Polb, Por, Pou2f2, Ppp1r13b, Prdm6, Prdx6, Prg4, Prmt7, Prox1, Prrc2b, Prss8, Psen1, Pskh1, Psph, Ptgdr2, Ptgds, Ptger3, Ptger4, Ptges, Ptges2, Ptges3,
Ptgs2, Pth1r, Ptk2, Ptov1, Ptpn11, Ptpn12, Ptpn14, Ptpn6, Ptprb, Pts, Pygo2, Qki, Rab34, Rad23b, Rad51d, Rai14, Ramp2, Ranbp1, Rap1gds1, Rapgef1, Raph1, Rarg, Rasa3, Rasip1, Rassf9,
Rb1, Rb1cc1, Rbm45, Rcn3, Rdh10, Relb, Ren1, Ret, Rev3l, Rgl1, Rheb, Rictor, Ripk1, Ripk4, Rit1, Rnaseh2b, Rnf7, Robo2, Robo4, Rock1, Rpgrip1l, Rpl10a, Rtel1, Rttn, Runx1,
Rxra, Rybp, Ryk, Ryr1, S1pr1, Sall3, Sall4, Samd1, Sass6, Sav1, Sbsn, Sc5d, Scd1, Scd2, Scx, Sdr9c7, Senp2, Set, Setd2, Setd5, Sfmbt2, Sfn, Sgpp1, Sh3pxd2a, Sharpin,
Shox2, Sirt1, Six1, Slc12a1, Slc12a2, Slc12a5, Slc13a4, Slc1a2, Slc20a2, Slc25a1, Slc25a19, Slc25a20, Slc27a4, Slc35d1, Slc38a2, Slc39a8, Slc40a1, Slc43a2, Slc4a1, Slc4a11, Slc4a4, Slc5a3, Slc6a9, Slc8a1, Slc9a1,
Slc9a3, Slurp1, Slurp2, Smad5, Smad7, Smarcd2, Smg9, Smo, Snrpn, Snta1, Snx27, Snx3, Sos1, Sox18, Sox2, Sox4, Sox7, Spag17, Spink1, Spink5, Sptan1, Sptbn1, Spty2d1, Srgap3, Srsf10,
Ssr1, Ssr2, Sstr4, St14, Stag1, Stat1, Sting1, Strn3, Stt3b, Stxbp1, Styxl2, Sufu, Sugp1, Sult1e1, Svep1, Syk, Sympk, Szt2, T, Tab1, Tal1, Tbc1d32, Tbk1, Tbx1, Tbx2,
Tbx20, Tbx3, Tbx4, Tbx5, Tbxa2r, Tcea1, Tcf21, Tcf7l1, Tctn3, Tdg, Tdo2, Tedc2, Tent5c, Tfpi, Tfrc, Tgds, Tgfb1, Tgfb3, Tgfbr1, Tgfbr2, Tgfbr3, Tgif1, Tgm1, Tgm3, Tie1,
Timp3, Tll1, Tlr4, Tm2d2, Tm2d3, Tm9sf3, Tmem100, Tmem107, Tmem115, Tmem131, Tmem216, Tmem79, Tmod1, Tmprss11f, Tmprss13, Tmsb4x, Tnfrsf1a, Tnnt2, Tns2, Top2b, Tpm1, Tpp1, Traf3ip1, Traf3ip2, Traf6,
Traf7, Trim21, Trim37, Trim45, Trp63, Trp73, Trpc1, Trpv4, Tsc1, Ttl, Ttn, Tuba1a, Tulp3, Tulp4, Ube4b, Ubr5, Ubxn2a, Uggt1, Unk, Upk1a, Usb1, Usp1, Vac14, Vcam1, Vegfa,
Vegfc, Vps36, Wasf2, Wbp11, Wdcp, Wdfy3, Wdr35, Wnk1, Wt1, Xiap, Xpa, Xpnpep1, Xpo4, Ybx1, Ywhaz, Zap70, Zeb1, Zfand5, Zfp260, Zfp423, Zfp462, Zfp503, Zfp710, Zfp750, Zfp91,
Zfpm1, Zfpm2, Zmym2, Zmynd10
